Organism: Homo sapiens
Source: ChEA3 tissue library, colon
Content: genes co-expressed with the factor in samples of this tissue

Co-expressed genes (300):
MIIP SPSB3 ZNF692 DCXR TMUB1 SF3A2 KCTD13 ZNF580 STK11IP TP53I13 ZC3H3 FBXL6 SIGIRR IDUA UNK MED16 ANTKMT PPP1R16A B3GAT3 MED25 PRR5 TELO2 RNF126 PPOX SLC75A1
GGA3 RAB11B BRMS1 DCAF15 TMEM175 CIAO3 TAB1 CDK9 STXBP2 NDUFA11 TEPSIN FBXO46 METTL26 SH2B1 E4F1 RBM42 IKBKG COMMD5 SPATA2L CCS POLR2E PIAS4 TRABD TMEM42 SCAF1
MOSPD3 UBXN11 SH3GLB2 THAP3 C8orf82 ELMO3 MICOS13 REEP4 MUS81 TPGS1 DUSP23 SUPT5H NME3 HCFC1R1 TECR TRPT1 PICK1 TRAPPC14 NDOR1 MXD3 AJM1 PPAN TRMT2A WDR18 FHOD1
LMF1 UBALD2 TCIRG1 INO80E RABGGTA MRPL2 DNAJC4 TBC1D10A GMPPA SLC35H1 PNPLA7 MIEN1 DNAJB2 CUTA BABAM1 RPS28 WDR83OS UBL7 MRPL23 NPRL2 FCHSD1 LYPLA2 ERCC1 NDUFS8 RCE1
TNFRSF25 ZBTB45 CNKSR1 CYBA MROH1 EIF4EBP3 ASCC2 KIF22 ALG3 DPM2 SCAND1 JOSD2 TBCB ZDHHC12 ARAF FIZ1 CHMP1A NAA38 CHTF18 CDK2AP2 TSTD1 ABCB8 NDUFB10 GALT NUDT22
PGAP2 HDAC10 KRTCAP3 CCDC61 ZNF787 ELOB RPP25L RGL3 ZNF767P UBALD1 DOK1 PEX16 ACBD4 STRADA MAP1LC3A SIRT7 CARD19 LMNTD2 C1orf122 MRPL12 NTHL1 WASH3P ZNF444 KXD1 ZNF784
ZNF775 ZNF672 ZBTB17 TSPO SGSM3 ISOC2 SLC25A10 CZIB ZFPL1 SSH3 LIME1 MRPL34 TREX1 DPM3 ZNF687 C20orf96 MRPL43 BORCS8-MEF2B RIN1 SH3BP1 TMEM161A TRMT1 SURF1 DOHH TMEM150A
SERPINA6 MZT2B ABHD8 ZNF282 ATP5MC2 TMCO6 IP6K2 TUBGCP2 RNASEH2C SNORC SNAPC2 RABEP2 PYCARD DGCR6L SLC25A38 UNC119 ZFYVE19 MCRIP2 LAMTOR1 RSAD1 SLC61A1 SLC39A4 TMEM238 PPDPF RUSC1
YIF1B MAP1S SDR39U1 PIK3R2 ZNF691 NT5C PLA2G6 DPH7 RANBP3 DDX49 EXOSC5 CHMP6 MRPL4 RPF1 KRT10 SHARPIN TIMM13 TWF2 YJU2B CDK10 MEN1 PRMT7 RNASEK C6orf136 BOLA2
OCEL1 GEMIN7 RPUSD1 AUP1 SPHK2 FAM174C BAD PEMT HSD17B1 HGH1 IQSEC2 CBLC FLYWCH2 SF3B5 IGHMBP2 GTF3C5 TMEM11 TSC22D4 LMAN2L ADCK5 GPR137 PAM16 NDUFB11 MTG1 USF1
TOP3B POLD4 TNFRSF14 WDR91 BACC1 USB1 CLPTM1 HTRA2 YDJC TOP3A ANKMY1 CYC1 TBL3 COPE RFXANK ZFPM1 KRTCAP2 PTPN23 BLVRB OGFOD2 RAD23A GHDC DNAL4 SHKBP1 JMJD8
NFYC LRRC56 ZNF771 GAA EIF4EBP1 TMEM134 DECR2 PHPT1 FXYD1 PMF1 CCDC159 CDPF1 ANAPC11 LHPP AC093838.4 DGUOK HAUS7 SPIN2B IGSF8 ACOT8 CMTM7 MRPL41 CIAPIN1 HPCAL1 DEGS2

Transcription factor: GLI4 (GLI family zinc finger 4)
